Kinase: LYN (LYN proto-oncogene, Src family tyrosine kinase)
Organism: Homo sapiens
Source: KEA3, Cheng.KSIN library
Content: kinase-substrate interactions compiled by Cheng and colleagues

Substrates (42):
- ABL1 (ABL proto-oncogene 1, non-receptor tyrosine kinase)
- BCR (BCR activator of RhoGEF and GTPase)
- BTK (Bruton tyrosine kinase)
- CASP8 (caspase 8)
- CD19 (CD19 molecule)
- CD79A (CD79a molecule)
- CD79B (CD79b molecule)
- CDK4 (cyclin dependent kinase 4)
- CDKN1B (cyclin dependent kinase inhibitor 1B)
- CSF2RB (colony stimulating factor 2 receptor subunit beta)
- CSNK2A1 (casein kinase 2 alpha 1)
- CSRP3 (cysteine and glycine rich protein 3)
- DAPP1 (dual adaptor of phosphotyrosine and 3-phosphoinositides 1)
- EPOR (erythropoietin receptor)
- FCGR2A (Fc gamma receptor IIa)
- FCGR2B (Fc gamma receptor IIb)
- FCGR2C (Fc gamma receptor IIc (gene/pseudogene))
- GCSAM (germinal center associated signaling and motility)
- HCLS1 (hematopoietic cell-specific Lyn substrate 1)
- HLCS (holocarboxylase synthetase)
- HNRNPK (heterogeneous nuclear ribonucleoprotein K)
- HSD17B10 (hydroxysteroid 17-beta dehydrogenase 10)
- HSPA2 (heat shock protein family A (Hsp70) member 2)
- LAT2 (linker for activation of T cells family member 2)
- LY96 (lymphocyte antigen 96)
- MAP2 (microtubule associated protein 2)
- MRPL18 (mitochondrial ribosomal protein L18)
- MTA1 (metastasis associated 1)
- NDUFB4 (NADH:ubiquinone oxidoreductase subunit B4)
- NEUROD1 (neuronal differentiation 1)
- NMT1 (N-myristoyltransferase 1)
- PKM (pyruvate kinase M1/2)
- PLCG2 (phospholipase C gamma 2)
- PPP1R8 (protein phosphatase 1 regulatory subunit 8)
- RGS16 (regulator of G protein signaling 16)
- SLAMF1 (signaling lymphocytic activation molecule family member 1)
- SLC4A1 (solute carrier family 4 member 1 (Diego blood group))
- STAT5A (signal transducer and activator of transcription 5A)
- TBC1D10B (TBC1 domain family member 10B)
- TRPV4 (transient receptor potential cation channel subfamily V member 4)
- WAS (WASP actin nucleation promoting factor)
- YWHAZ (tyrosine 3-monooxygenase/tryptophan 5-monooxygenase activation protein zeta)
